Organism: Homo sapiens
Source: Enrichr library Jensen TISSUES (part 3 of 3)
Set type: genes or proteins expressed in a tissue or cell type
Resource: http://tissues.jensenlab.org/

Genes, continued:
MX2, SMN1, GTF3C6, SPECC1, RPS24, EEFSEC, HNRNPL, NF2, CYTIP, FASTKD4, CAMK1, SMARCA2, CYP4F11, ACTN2, KRT37, AVL9, GRAMD4, GNG5B, ZFC3H1, AGO2, GCFC2, ZNRF2, SCLY, H4C14, BASP1,
COG6, HEATR1, MZT1, ATP6V1G2, PKN1, ARIH2, EMB, TJAP1, CPSF6, SPTLC2, CCSER2, OTOF, SYVN1, NDUFB4, GLCCI1, EEF1E1, MTHFSD, CDK9, NOM1, DCPH1, SRP14, SAMM50, ATRX, NEIL3, ATP5PF,
DVL2, SLC4A7, CKAP4, PPIB, TBC1D10A, PBDC1, RCOR1, EXOC8, HMGXB4, AHCYL1, ACSF2, RRAS, MDFIC, VEZF1, FRS2, PUS1, TBL1X, CALML3, EML2, UBE2I, PNPLA6, H2AC4, SIN3A, B2M, MRPS28,
MTIF2, NONO, BPGM, SPTAN1, NDUFA5, COMMD8, CSNK2A1, DHODH, TBK1, PPM1K, HNRNPA0, VDAC2, USP28, ZMYM3, PAK3, APOBEC3F, PPBP, H2AC19, NDUFS6, C8orf58, ANKLE2, FAM8A1, LIX1L, RTN3, ACCS,
ABHD17A, SIRPA, AKAP13, KY, BLVRB, ARHGAP4, GNB4, NRM, CHSY3, DDI1, CRTC2, TLR7, COX6A1, PITPNC1, BAX, TRIM35, HBP1, NSL1, TGOLN2, EHMT2, LSM1, ADPGK, GPR171, GDPGP1, PRPS1L1,
UBE2R2, CBR3, SLC1A5, GADD45GIP1, TM9SF4, CSE1L, GATM, LRRFIP1, MYOM1, SCAI, H4C15, ZFYVE19, UCKL1, IAH1, FLOT1, RPL18A, KRT24, ALDH5A1, LPCAT4, SAMHD1, CD27, BANF1, SOS1, C11orf68, MTAP,
ODF2, DDX25, RPL36A, ZNF148, NAAA, LSP1, MAN2B1, LSM3, DEGS1, NAMPT, EIF5A, CPSF2, POGZ, RPL13A, COMMD9, ANKRD36, DCXR, CDKL2, CDK11A, RABL2B, LDAH, MRPS5, CTDNEP1, ANP32A, NDUFB2,
SLC25A4, GRK2, PQBP1, CLIC6, GZMM, ENDOD1, SLC30A5, USP10, PRDX5, ITGAM, SFSWAP, KRT33B, TNPO3, VPS51, EMX1, IFT27, SLC44A1, ACTA2, HDGFL1, TJP2, NOL8, RUFY1, RPS12, SLC33A1, CDK5RAP2,
PNO1, WDR7, GATB, PSPH, IGBP1, C1orf35, ORC2, FIG4, PIH1D1, SPAG9, TBCE, USP17L13, DNHD1, FLOT2, ERCC3, MAFK, GCN1, TAGAP, NEFM, NDUFB3, SCYL3, ECHS1, MT2A, PIK3CG, POLR1B,
STK25, RSRC2, TADA1, SYNGAP1, SNX20, ANP32B, H1-6, H2BC15, ODAPH, ANKS1A, TMEM223, NFATC1, NME1-NME2, ARHGEF2, HUS1, DYSF, EAF1, MYT1, GTPBP4, ZCCHC8, XPNPEP3, OSBPL3, CEP290, DPP7, PRKAB1,
TXNRD1, TOX3, OXSM, BCL7B, STK39, GRK5, RPL26L1, ZBTB7B, BORCS7, NSMCE2, MED12, WBP11, PPP2R2D, ACLY, TMEM63A, LDB1, PAXX, PPCS, CLPTM1L, HNRNPA2B1, CASP6, STK17B, CDK18, ACTR2, VARS2,
SAMD9L, STX16, GRHPR, STAG3, LRRC1, MRPL54, HOMER3, RAB3D, ITGB2, RTN4, ACOT13, TIAL1, PFDN1, CLASP1, PCYOX1, HDAC10, HOOK3, JADE1, ABCF3, SGF29, C5orf22, WDR1, MRPL9, DNAJC17, C16orf54,
TTC39B, DEFA3, NRBP1, MEN1, SMC3, EIF3H, PPOX, LEMD2, DBT, GNA11, UQCRH, XRCC1, CYLD, PEPD, CHLSN, MRPL22, IFT25, MEF2B, CCDC68, PRG3, NOSIP, CYTH4, ZGRF1, PEX5, DAB2IP,
BRDT, COX4I1, ABR, AMPD1, EVX1, TSFM, BRI3BP, PNPO, LPCAT1, FCHSD1, TMSB4X, H2AC12, CDK5, PPP6R3, TMEM109, INPP1, DNAJA1, TXNDC12, ARL8B, AARS1, VPS8, KANSL3, PATJ, CENPE, ZYX,
GIT1, ELOC, RPL7A, FYTTD1, H3C6, EMC2, EIF4E, SUB1, PNPT1, DENND2C, KRT36, RHOBTB3, MTMR14, PGM2, ADSL, RPS20, HM13, HABP4, TSPYL1, PRSS3, SCAF8, C2orf81, COG2, MERTK, CMAS,
HLA-F, RNF13, DIP2A, RPL36, FH, SPAG7, PKNOX2, LSM5, BTAF1, ATF1, SLC2A1, HSBP1, GCHFR, EAF2, ZBTB14, RBSN, PYCR2, DAZAP1, WRNIP1, GYS2, ERLIN2, AKAP1, RAB38, SPDL1, CNOT2,
NCOA1, ELP3, EMC8, DCTN5, NPRL3, ZNF879, NDUFAF5, CFAP298, CTSG, YARS2, AGBL1, GNLY, PIK3C3, TTC33, ACO1, MRGBP, TCF7, H2BC13, ATAD1, CCDC69, COA4, TNRC18, TRAPPC14, TRNAU1AP, SNRPB,
AMPH, VDAC3, THEMIS, NENF, CKAP5, FGR, BLOC1S5, DIP2B, ARHGAP31, QTRT2, PHC2, CISD3, C3, GLOD4, ARID1A, RBBP7, PRPF19, BAG5, EBP, CPT1B, PPP1CA, PLEKHO2, CFDP1, DBN1, ZNF502,
MUTYH, SH3BGRL, ZFYVE1, NUDT11, HMGB2, ENGASE, PAG1, HSD17B8, TMBIM6, MIOS, HNRNPAB, PTGES2, GRWD1, ABCA13, TRIM21, COPS4, PFDN4, STX6, MAEA, PTK6, TPX2, OGFR, DECR1, RAE1, AGTRAP,
ESYT1, SNRPA, NDE1, TSPO, CD37, CAMTA2, NPEPPS, LAX1, EVL, NQO2, H3C15, C2orf69, ANXA10, KRTAP15-1, PSME2, MYG1, DHRS4, GOT1, CHD4, PSMB10, ATP5ME, ANKRD30A, SNRPB2, PAN3, CYB5R1,
SIRT5, VPS18, BAG2, RPL22, RNF2, ERG, WNK1, CYB5R3, TUT4, PPIAL4C, C17orf75, HNRNPDL, MRRF, SIGMAR1, TARDBP, RABGGTA, HMCN1, ARFGAP2, CNOT3, INTS6L, PTGR2, SEC24C, MT1A, RNF169, YWHAE,
RHOH, SELL, GMPR2, EMC3, HMOX2, LSM6, MAPK12, TUBB2A, HLA-DMB, SF3A3, PTP4A1, DBI, ACSL1, ATP8A1, ACOT9, AHCY, PPFIA1, PHF2, LMAN2L, MCCC1, RNF185, VIPAS39, PTCD1, HP1BP3, FAP,
NOAZFP, FAM184A, EI24, NUP88, FERMT3, PRDM10, PSMD9, SLC2A3, PAPSS1, NIBAN2, POM121, GALK2, MON1B, HIVEP2, ZNF775, VAMP2, UGGT2, RANBP6, SLC25A11, ATAD3A, AKR1C4, LOXHD1, CARNS1, VAC14, PPIE,
DHRS1, ZBTB9, ELOB, HMGN5, ZNF579, ZC3H14, CNBP, NEB, CDK2AP1, SLFN5, CWC27, ZNF462, UBR1, USP17L25, CSTF2T, CD300A, MAP3K4, FLT1, SENP7, PPP3CC, PRDM2, DLGAP4, DBR1, SLC25A22, TRAP1,
ATP6V0D1, ERO1B, DNAJC9, SLFN12, MRNIP, MTMR6, CNN3, TMEM167B, ERP44, TOMM40, IVNS1ABP, HLA-B, RBM4B, TRMT1, DPM3, ZBED1, SLC16A10, LUZP1, PCNT, TUBAL3, MRPL58, SYT10, HYPK, SEC11C, NDUFAF2,
PRXL2B, LINS1, N4BP1, ZNF574, LBH, EIF3L, CYBC1, CD247, UNC13D, ZCCHC17, RABGGTB, MBOAT1, ARAP1, ZMYM2, TMA7, TRIM25, GNA15, CD3G, ARFIP2, H3C3, GLUD1, SIRPG, KIF7, DEK, CCDC88C,
UFD1, CCDC90B, ACOT8, JAGN1, PHKA1, PFN1, NCSTN, MARK1, UPP1, MRTO4, TAF6L, MRPS7, EHMT1, WASF3, YJU2B, RUNX3, PARVG, C8orf44, VPS37A, APMAP, DDOST, MACROH2A2, POGLUT1, AIG1, BUD31,
RNASE2, BCL2L1, ICAM5, DYNLT1, SUPT7L, CNIH4, ZBTB2, STRN4, PDXK, TMED9, VPS72, ATM, PROSER3, AP4E1, ADGRV1, IST1, ARF3, HESX1, ZNF101, EGLN1, LARS1, HSPA1A, FBXO4, WDR59, LSM12,
ATG4C, COPZ1, INTS3, H2AC18, WDR43, RELL1, AASS, TRMT6, HADHB, TLN2, SULT1B1, DYDC1, RALBP1, DDX27, RNF20, KRT77, TACO1, DHX33, RGL2, DARS1, KLF3, TSC22D4, PLBD2, CTBP2, YWHAB,
H3C10, GIPC1, PM20D2, MED11, PARD6G, GNL2, DNAJC19, SF3A2, RBM12, FMR1, STAM, IPO5, RPL15, SLC9B2, RENBP, BLMH, COX19, PF4, ANXA5, ERP29, KTN1, RPUSD3, NDUFB8, WDR70, LMNA,
HADH, ACAD8, MRPS33, KIAA1143, APEH, LRRK2, GNAI1, SLC2A14, GAA, GHITM, POLR2D, PPHLN1, KDM8, KRI1, RARS1, ZC3H12B, MOB2, RAB32, TIMM50, TRIO, MTSS1, ZDHHC6, RNASEL, SLC25A1, RNF103,
SPIN2A, KIF21B, MT-ATP6, PRRC2A, SNTB1, FSIP2, NKX6-1, EEF1A1, TUBB8, ATP5F1C, ALDH2, WDSUB1, MAPK1IP1L, AGAP2, NOL9, TIMM9, CCDC82, EXOSC10, HBZ, ALDH1L1, TFE3, NHSL2, MBNL1, SAFB2, RBM33,
ABHD11, TERF2, MAP3K1, ADAMTS17, CAMSAP1, PSMC5, ITGAD, ANKRD12, TOMM34, VPS13A, BUB3, CLASRP, TRAM1, FKBP5, NAGA, ALDH1A1, SEPTIN10, LGALS3BP, H3BQZ7, TMOD3, TIMM8A, GTF3C2, AAAS, GINS3, SUGP2,
EIF3K, RIPOR2, TRAPPC3, ANXA2, TUBB3, EHBP1L1, MGAT1, IGSF10, TTC3, GTSF1, ALDOB, SNX32, DIDO1, NASP, TCP1, ATAD3B, QRSL1, PDCD6IP, HBA1, ESRP2, NOC2L, TRIOBP, TOM1L1, RSBN1L, STX8,
CEP57, PFKM, UQCRFS1, KLRC4, CYTH1, EMC7, PLEC, TRMU, RAB10, GPI, HLA-DPB1, CRYL1, HSD17B4, PTPRC, STING1, CNDP2, CD46, EVI2B, GRB2, CFAP418, ATP6V1B2, PHYKPL, CHRNE, EYA3, PSMB2,
USP19, BPTF, SCAPER, RAB21, MECP2, MRPL10, HSD17B11, CD3E, UBE2D2, UPF3A, WDR3, TUBA3D, GIMAP4, CAND2, FNIP2, IL15RA, DNAJC7, GSPT1, HMGN2, GTF2F2, CUL4B, PLGRKT, ALKBH7, ZBTB35, FKBP8,
TALDO1, S100PBP, FAM169A, RGCC, GTF2E1, MYO1B, CCNYL1, SASH1, RNF126, COX17, SRSF10, RNF123, PRKAR2A, RAB7A, CARD16, GSKIP, TLE1, RELA, SMIM11, ZNF491, TRAPPC9, ABI1, SH3GLB1, PDHA2, EXOC6B,
UBE2G1, FAF2, DHX8, SRBD1, TEDC1, SH3BGR, DOLPP1, PSMC4, DNLZ, HIP1, PABPN1L, MT-CO2, RUFY3, OXLD1, WRAP53, AP1S1, CYBB, NFYC, GAPDHS, MDC1, PAPOLA, MZT2B, LITAF, GMPPB, PPME1,
SMC1B, CKMT1B, IRF5, POLR2J, GCA, LTN1, ATF7, PRR12, PRR14, DNAJC1, PDZD8, AIMP1, SYNJ1, TNKS2, BNIP1, ZNF586, ATG12, CLIC4, KRT16, NAPG, AFG2A, TRIM65, NCF2, TNC, PREB,
NRAS, SRSF6, MYD88, CXXC1, SERPINB9, RNPS1, SUV39H2, EIF2B5, CCAR1, ELOA, FBXO6, NUDT15, GBF1, NUCKS1, TARBP1, RPL37A, SP4, ERH, SEPTIN9, POFUT2, ZNF143, CENPV, RDH11, HNRNPCL1, PEX3,
SIPA1L1, RALB, SLC25A5, CIAO2A, PDCD5, PGM2L1, SUCLA2, AHSA1, ATP8B2, ME2, TST, SEPTIN7, RHOC, URI1, RBBP9, FBXL15, MAVS, DDX3X, GEMIN4, CARD8, SH3KBP1, MIB1, ARHGAP30, ALG10, QNG1,
ZDHHC20, PSMD7, ETV3, MAP4K2, ZNF687, ERG28, RPL11, HDGF, XPOT, HDAC6, RETREG3, SRRT, PALLD, SFXN1, HTR6, NSDHL, M6PR, POLD1, RABGAP1L, PRKAR1A, PGM1, EXOSC7, RPL7L1, WDR26, DOK1,
RAD1, MRPL33, RRAGB, ZNF384, PIP4K2C, GNAI2, SACK1C, PSMG3, CPNE5, DGKA, IPO4, GALE, PWWP2A, RO60, APOBEC3D, RPE, H2AZ1, MRPL51, GOLGB1, LAMP1, ORM1, CRYBG2, MED15, SEPHS1, GMIP,
ADH5, NDUFAF4, GLB1, CCDC144A, GARS1, SZT2, HLA-E, PIBF1, USP25, AKR1B1, MLEC, ERF, PARP4, NDUFV2, CPSF1, LAMA5, BBLN, PPIG, OTULINL, CDKN1B, SELENOH, MAPKAPK3, ALG10B, GTPBP1, RFX2,
ARL2BP, VPS26C, KIF21A, IRF2BP2, GNA12, TAOK2, NOP56, ASAP3, MED18, DLST, NELFE, S100A10, ALG1, DAP, AKAP10, TATDN1, IPO7, SLC25A12, CDK17, WDR89, TIMM44, PPIL6, SCRN1, ZNF714, HIKESHI,
NDRG2, NBN, LNPK, VPS45, CETN1, GIGYF2, SUPT5H, APBA1, RB1, MAGED1, POLR2L, PANK3, TAF9B, ATP6V1E1, LEMD3, DOCK10, PSAT1, HELZ, H4C3, NAA15, PCBD2, NSMAF, AP1M2, TCP11L1, DMAC2L,
ARL14EP, TRANK1, ATXN1L, YY2, GNG7, CMTM1, NUP205, MYOCD, MSTO1, GATD3, FANCG, FKBP15, CASP8, PRMT1, ESF1, YY1AP1, ITM2B, EIF3CL, GEMIN5, NMD3, RPS6KA3, H3C13, NDUFB9, RPS25, HLA-DRB1,
CCDC157, GPHN, TNFAIP3, NDUFS7, TSC22D1, CYTH3, CUL4A, CMPK2, PABPC4, CAPRIN1, NEBL, GIMAP7, RCC1, RRAGA, MEPCE, NAA35, PBRM1, MRPL45, HTT, ARFGEF2, MIF, MINDY2, XPA, PIWIL4, RPL27A,
FRMPD3, ADARB2, H2BC21, ATP2B2, FBXO39, UROD, CNST, MTUS1, DNAJC8, ATP1A3, NDUFA10, SPATA18, PTPMT1, AAR2, CIAO1, RTRAF, EDF1, PARP12, GYPC, PHF3, DDX6, NISCH, OFD1, ZNF48, WDR24,
HNRNPC, SNX30, CHD8, WDFY4, PAK2, STAT4, LAS1L, LRP4, ZC3HC1, RCN1, ACTB, GPAT2, CDC37L1, GAPVD1, KRT83, DLG4, LPAR5, CTNNB1, EPX, RNPEP, TIAM1, LIN7A, CPT2, PRPF31, EIF3C,
UPF2, CCNL1, SPCS3, COQ10B, ATP2B3, USP16, NNT, ALG5, MYH14, COX10, MYH13, RAC1, RBM34, CLIP1, DOCK9, WNK3, SAP18, MYH8, PHB1, MRPS26, ALG8, HBE1, ANKRD18B, TES, DHCR7,
GIMAP2, DDX4, SDHB, STAT5A, CASP3, HMCES, TAGLN2, USP17L18, MINDY1, RAB5C, TNNC2, PDE12, ARHGAP9, LPXN, XPC, EIF5B, PLCB2, KRT33A, DDX42, PRRC2B, SRSF9, AP3B2, KDM5D, ZMYM4, PPAN-P2RY11,
SNRNP200, RIPK3, EZH2, DDX46, PPP2R2B, NADSYN1, DDX17, POM121C, TSSC4, DIS3, KRT14, LYSMD1, EPS15L1, MNAT1, INTS15, HBG1, PRTFDC1, HSPA13, PGAP4, MRPS14, IFIT1, MAPK4, ROCK1, PRSS1, CNOT9,
SYPL1, TPM1, DST, SUCLG2, CDKL5, RAB18, CCK, HSPA6, MROH1, ABCF1, WDFY1, GGACT, CDKN2AIP, ERCC5, ITGA5, PPA2, CYB561D2, YLPM1, NIP7, HLF, PLXNB2, PBX2, ERAP1, OSBPL10, SLC25A3,
TRERF1, RPSA, GSTZ1, MEOX1, FBXO21, HIF1AN, MRPS10, SULT1A2, AP1S2, SET, B3GLCT, THUMPD1, ORAI1, ITSN1, JPT1, MTR, POLE, EXOSC6, DYNC2H1, PLEKHA4, WIZ, LUC7L3, FAM91A1, TTC1, RRAGC,
LGALS3, TPR, ANK2, MYO18A, MTX2, RASA1, OXCT1, DHRS4L2, PHLDB2, RSU1, CLIC3, KMT2A, AVEN, HINT1, CENPF, ACTR3, FOXRED1, HIGD1A, ATP2B4, PLXNC1, KDM1A, RPL23, MT1E, PSMD13, ZNF827,
OTULIN, MRPL19, LIN28B, FCN1, ELL2, AGTPBP1, THNSL1, WASHC5, DDAH2, UBA1, FAU, ZNF592, GPATCH11, FBXW2, NDUFV1, METTL13, ZC3H12D, TSC2, TAF12, HDHD2, EHD4, UBL4A, COPG1, GNS, TAB2,
SATB2, GET4, LAMP2, ELMO2, YTHDF2, CALM2, SP110, TMEM106B, CCDC141, HSPBP1, RPL30, ATP13A1, HACD4, GLA, BORCS5, DHX36, SLC17A8, SLC9A2, LOC101060360, MT-ND6, PPP1CB, SIRT2, LETM1, FAS, NUDCD2,
IK, AKAP8, GFER, NVL, CEL, STAT2, MFN2, KAT6A, FAM124A, CREM, MPRIP, HLA-C, FAM162A, WASL, SPIRE1, DHX9, PIK3CD, NSMCE3, POP1, ORMDL2, LRWD1, RPL3L, CUL5, CWF19L1, ULK1,
ARPP19, ARHGEF1, INTS4, TUBG2, TP53BP1, GGA1, BLTP3A, COA5, HLX, LAGE3, CYFIP1, ABHD16B, ARL6IP6, VMP1, SRPK3, MED4, COG1, SUPT20H, TUBGCP6, LRCH1, SKIC2, RHEB, POR, APOA2, CDC42,
CHMP2A, TRMT1L, TRIM51, NUP58, AP2B1, EHD2, FOXO1, STARD3, SRSF2, FLYWCH1, TMEM254, CCDC18, ATP2A1, GNAS, NOSTRIN, MET, CORO2A, H2BC9, ASPSCR1, C1orf174, PTGES3L-AARSD1, BCL9L, NEK7, ATP5PO, GM2A,
SDR39U1, TLR3, ASAH1, DTX3L, UROS, SELENOW, C2CD5, CYTH2, PDCL3, SCAMP2, NOP58, C4B, POC5, WAS, NMT1, ROBO3, CFAP61, TOMM22, TFCP2, BACH2, CINP, TMOD2, CARMIL2, OSBPL9, RFT1,
ORMDL1, PSME3, PRMT8, APOBEC3G, P4HA1, DDX52, UQCR10, MYRF, C1orf52, ZCCHC9, BAZ2A, UCHL3, TBX20, ITPR3, RABIF, DIAPH1, PCBP4, MPI, XPO7, CHMP2B, ENPP4, KRT82, SF3B1, HPF1, ASF1A,
DCAF11, CASTOR1, GTF2IRD2B, BLOC1S6, H2AZ2, FHIP2B, SCRIB, EHBP1, DGAT1, FYB1, ERGIC2, BRD7, DDAH1, RIGI, REV1, KCTD16, TBC1D15, MDH1, PCF11, UTP11, PPP1R10, HBA2, GNAT2, EIPR1, FGD1,
ACTR1B, PEDS1, MAPK13, GPALPP1, SEMA4D, TRPV2, MAGED2, NDUFAB1, TRO, LIMS2, EWSR1, CASP7, MYH11, PRKCZ, APBA2, ANXA11, SLU7, NEDD4L, MAGOH, KM-PA-2, PPP2R5E, RPL26, PHC3, THOC3, GALNT7,
ADD3, KLC1, LRRC8C, NFATC2IP, ATP6V0A2, IFITM1, ATAD3C, DDX18, RAB2A, GZMH, CTSS, IKZF3, TUBA1B, BICD2, JMJD6, USP17L30, NAA10, MPC2, DDX23, IRF9, ST13, LETMD1, ABRACL, NUDCD3, BLK,
POLR2K, ALKBH5, DNAJC11, SEC16A, HNRNPA1L2, CD2AP, ALDOA, AP1G1, LAMTOR5, CDC5L, PKNOX1, KIAA0513, SAMD9, MANF, RGS14, PANK1, SENP1, MTHFD1L, UBE2B, NELFA, BET1L, ANAPC7, COL15A1, EDC4, TRRAP,
CPNE3, PRAF2, SMYD5, RFC1, NDUFS8, TRIM41, GGTLC2, HMGN1, ZFYVE16, PKN2, ZSCAN25, RECQL, PFDN5, PRDM1, BTD, DDX39B, PHAF1, TMSB4Y, SMAD2, TPD52, ITGA1, PPID, SMG6, CARD11, GDI1,
ACSL6, METTL18, USO1, CRYZ, USP15, TRMT5, BTN2A1, CAD, PRDX2, SH2D2A, RPP38, ZFPL1, PTMS, EIF2B2, ICAM3, TTF2, PTPN18, RPL23A, KMT2D, ISG20, RAB43, TLN1, TCERG1, KRT75, SLC66A3,
MT-ND5, DNAH7, RAP1GAP, SELENOK, TIMM23B, TAF10, CXorf58, SLC12A6, TMX2, LARP7, SNX3, ANKRD13A, CYB5A, UBE2V2, HSPA5, OXA1L, NDUFS2, MRI1, AIRIM, ZNF276, TMEM263, UBE2D4, CGAS, RBBP4, PRCC,
MRPS12, KRT2, SRSF5, ARHGAP44, SMG8, POTEF, LDHB, FIBP, TICAM2, NOLC1, SMARCC1, GSTM5, APOBR, ITGAL, RBM24, DNAJB11, SLFN13, PAPOLB, IFIT5, RBM10, CAMK1D, CUTC, CEBPZ, CBFB, CCDC91,
AGK, IDI2, PPP3R2, PAIP1, ARAP3, H4C1, SERPINH1, NDC1, ZER1, DSCAML1, DPYD, KARS1, DNAH9, NCOA3, WASHC3, SEC22A, AHNAK, AMPD2, FBXO43, DPH6, PIGO, GSS, TKT, MRPL1, TACC3,
CDV3, EYS, NANS, ADRM1, PHRF1, PSMD10, HSPA14, COX7A2L, ARIH1, ASCC3, MPLKIP, PDXP, KRT222, DDA1, HINT2, CARS2, DHX35, SLC16A7, NUP133, HIBADH, PSMA8, SYT9, I3L2F9, RHOB, ARHGDIB,
RIPK1, RBM17, FLT3, TMEM18, SEC23A, ITPKB, WDR75, ABCF2, RGPD8, AKT1, TXN, HEBP2, ISYNA1, MCM3AP, BCAT2, CCNT1, EIF2B3, NRIP1, NMI, EXT1, MAN1A2, ELP1, CD38, RRM1, RXRB,
PKD2L1, VPS4B, ZNF93, ANKRD26, CPTP, RPS6, COMMD2, SEC63, PCMT1, RPS4X, IKZF1, MGST2, CRADD, SPICE1, H3C11, KRT72, CILK1, H2AC21, DNAH11, COLGALT1, H2BC4, WDR45B, KCNAB3, CATIP, PTDSS1,
LHPP, YKT6, MAP2K4, POLDIP3, CCDC134, TBL1XR1, RPF2, GNAO1, SURF6, UBE2E2, DNAJB1, MAN1B1, TAF9, CBX1, TRIM5, RCHY1, ZNF281, HCFC1, SLC9A4, MRPS18A, MED20, KRAS, LYSMD2, HNRNPU, HEATR3,
NDUFA13, RPS4Y1, NOB1, THOC1, ATR, CCDC158, ORC3, NKTR, RAPGEF1, BOLA3, COQ3, POP5, THAP11, GIMAP6, CBLB, SBF2, HDAC3, EIF2AK2, MTMR11, GNB3, PPP4R1, CORO6, TMEM222, CARS1, NIF3L1,
PDPK1, RAB1A, TAOK1, TBCD, RPSA2, TBR1, OGFOD1, SNRPE, RNF31, RIMS2, PPP2R5D, CD47, AAMP, DNAJA3, BRAT1, IRF3, GCC1, MAPK8IP1, OPA3, MTMR12, GEMIN6, SF3B2, CDK15, RPL7, CSTF3,
ACTN4, MYOM2, ADGRE5, TMEM14C, MMUT, ECI1, DMAP1, RP9, SPTBN1, FBXL20, EMP3, R3HCC1, PRDX6, GTF2IRD2, TMSB10, EIF2S3, NTAN1, USP17L29, SYNE2, ACAD10, FCER1G, NCOA2, INF2, CCDC146, HMGCS1,
ZBTB33, ALOX12B, HEXIM1, PDHA1, TMEM192, KRT6C, SSBP3, IGSF8, TMEM214, TMPRSS13, RGPD5, CDK6, MRPL43, RAP1GAP2, IQSEC3, RASSF5, ADK, CAPN2, MYO5B, KLHL36, UBA52, TANGO2, POTEG, BIRC3, MTPAP,
RBM26, TAF6, PAICS, PRKX, APOO, NUP107, CNOT7, NIPSNAP1, NABP1, MAPK8, TPMT, GYS1, FGF3, TBPL1, LDHA, TMEM184C, PTBP1, FGA, PIEZO1, STK36, GSN, TOP1, CLK3, KIF13B, AKNA,
VAX1, CEP162, BRPF1, PPIF, IQCC, CSNK1A1, LEF1, NFIA, CD82, SLAIN1, TCF25, TBC1D10B, ZNF569, MAPK3, IDE, IRF2BPL, NR3C1, ICE1, KRT74, ITPA, ARRDC1, RPL10L, LAMTOR2, MAP4K1, DEFA1,
RBL2, INTS10, HMGB1, SURF4, H2AC14, G3BP2, MAGOHB, GRHL3, ACOX3, SNRPD3, NLN, ACD, EPRS1, CTSB, SNRNP40, PFDN2, BCCIP, FCGR3A, IQGAP1, MRFAP1, WDR12, PRKACG, VPS52, DNAAF1, NRDC,
YTHDC2, RRM2B, CDR2, PLSCR3, RPP40, POLD2, CALU, PARP1, NTRK2, KCTD18, TSPY2, OR4D11, ITGB1BP1, TMCO1, FMNL3, AIFM1, PGLS, COPS9, COMMD6, RP2, MRPL48, ATXN10, PMF1, FHIP2A, HCFC2,
RPS6KA4, DFFA, ANAPC2, HYOU1, FYCO1, CHUK, GBP1, SPEG, MACROD1, SNX9, CETN2, GBE1, OSBPL5, FTSJ3, DENND4C, ZNFX1, UBP1, WIPF1, ING1, ROMO1, PSMD2, PKIB, QPCTL, PTGES3, HDAC7,
ZKSCAN8, MED24, STX11, RNF14, CAMK2G, MPO, SRPRA, CRTAP, DNTTIP2, ILK, DCAF7, TJP1, HES1, LOC101060440, MSI2, BCL7C, CMC4, PPDPF, MED9, SORBS3, ZBTB11, TRIP4, ETS1, KRT5, SCYL2,
XRCC5, SRP9, YBX3, PSMD12, AKT3, YES1, PDK3, SNURF, STK3, CNPY3, MRPS21, HSPA9, KDM5A, ATP5MJ, RRM2, E4F1, MPHOSPH6, ZNF16, RINT1, TTBK2, INO80, SMG7, AP3M2, RPS2, MAST3,
VCL, ELAVL1, KIF5C, DDX20, ZNF787, MED13L, CUTA, IDH3G, ATP12A, MRPL17, SMC4, ELP5, NHP2, SNX2, TMC6, MAPRE1, JAK1, METTL21A, COPS8, RBBP6, VSIR, USF3, BIN1, TNRC6C, UFL1,
ETFA, BIRC2, RALA, ZNRD2, HAGH, ENTR1, ELAVL4, GPSM3, WASHC4, TSPY4, ARHGAP17, FRK, IL1RAPL2, TBXAS1, USP5, UBE2K, MATR3, LCK, RMP64, PZP, RCAN3, UBE2H, ADD2, VPS35, SCARB2,
RHOU, MAT2A, CNOT6L, PICALM, EML6, PLRG1, MYL9, PRKAR1B, RRP36, PITPNM1, BSPRY, ABCB8, DPAGT1, CCR2, SLC6A4, PRKCE, LRRC15, RPL32, LENG1, STXBP5, ADD1, HK1, RABEP1, CSTF2, CAMP,
NOP2, CHAMP1, CSTA, STX18, COMMD5, CD84, HLA-DQA2, EIF4A1, CSDE1, IARS1, APOBEC3B, UQCRB, HOPX, SAG, HSPA2, TPPP, CSTB, COQ8A, MAF1, ATP1B1, ING4, NAA50, CUX2, CNGB3, MEPE,
GLYR1, RNASEH2C, PSMD14, LPP, RGPD6, TAF1A, UBE2J1, TSLIG3B, NOL12, MTFP1, SRM, CYC1, SORD, MBNL2, AKR1C3, SMAD3, INA, BCL2L11, INTS9, MAGT1, ALDH6A1, UTP3, SLC25A42, XPO6, TSPAN14,
PHF5A, THEMIS2, IMPACT, ALMS1, HDAC4, RTF1, LAMTOR1, RIN3, EARS2, RCCD1, CLPB, GLRX, MIER1, TMTC3, CTTNBP2, CRELD2, GNA13, SUPT4H1, FRG1BP, ZNF830, CFL1, RAP1A, ACAA1, SHC1, ARID2,
NCOR1, FN3KRP, GTF2I, BANP, EIF3I, ZNF624, RBMS1, SND1, MRPL53, RPL36AL, NEDD8, TBPL2, TRIM24, ATG4A, KRT27, VPS33B, TTN, IDI1, C19orf12, RGPD3, SLFN11, MEF2D, NOL10, STK4, PRNP,
EIF4E3, MTMR9, EXOG, SPIN4, AGO4, API5

Gene set: BTO:0005453
